Gene set: GOBP_PROTEIN_EXPORT_FROM_NUCLEUS
Species: Homo sapiens
Database: MSigDB 2026.2.Hs, GO biological process
Description: protein export from nucleus
Exact source: GO:0006611

Members (56):
- ADAR (adenosine deaminase RNA specific)
- ANKLE1 (ankyrin repeat and LEM domain containing 1)
- ANP32B (acidic nuclear phosphoprotein 32 family member B)
- BAG3 (BAG cochaperone 3)
- BARD1 (BRCA1 associated RING domain 1)
- CALR (calreticulin)
- CAMK1 (calcium/calmodulin dependent protein kinase I)
- CCHCR1 (coiled-coil alpha-helical rod protein 1)
- CDKN2A (cyclin dependent kinase inhibitor 2A)
- CHP1 (calcineurin like EF-hand protein 1)
- CSE1L (chromosome segregation 1 like)
- DESI1 (desumoylating isopeptidase 1)
- EGR2 (early growth response 2)
- EMD (emerin)
- FAM76B (family with sequence similarity 76 member B)
- FRAT1 (FRAT regulator of Wnt signaling pathway 1)
- GAS6 (growth arrest specific 6)
- GSK3B (glycogen synthase kinase 3 beta)
- IFI27 (interferon alpha inducible protein 27)
- IL1B (interleukin 1 beta)
- LINC01134 (long independently transcribed non-coding RNA 1134)
- MDM2 (MDM2 proto-oncogene)
- MLLT6 (MLLT6, PHD finger containing)
- NUP160 (nucleoporin 160)
- NUP214 (nucleoporin 214)
- NUP42 (nucleoporin 42)
- NUP88 (nucleoporin 88)
- NUTF2 (nuclear transport factor 2)
- PARK7 (Parkinsonism associated deglycase)
- PKD1 (polycystin 1, transient receptor potential channel interacting)
- PRKD1 (protein kinase D1)
- PRP4K (pre-mRNA processing factor kinase PRP4K)
- PTPN14 (protein tyrosine phosphatase non-receptor type 14)
- RAN (RAN, member RAS oncogene family)
- RANBP17 (RAN binding protein 17)
- RANBP3 (RAN binding protein 3)
- RANBP3L (RAN binding protein 3 like)
- RANGAP1 (Ran GTPase activating protein 1)
- RAPGEF3 (Rap guanine nucleotide exchange factor 3)
- RBM22 (RNA binding motif protein 22)
- SFN (stratifin)
- SIRT6 (sirtuin 6)
- SIRT7 (sirtuin 7)
- SMURF1 (SMAD specific E3 ubiquitin protein ligase 1)
- SP100 (SP100 nuclear body protein)
- STRADA (STE20 related adaptor alpha)
- STRADB (STE20 related adaptor beta)
- TGFB1 (transforming growth factor beta 1)
- TPR (translocated promoter region, nuclear basket protein)
- UHMK1 (U2AF homology motif kinase 1)
- XPO1 (exportin 1)
- XPO4 (exportin 4)
- XPO5 (exportin 5)
- XPO6 (exportin 6)
- XPO7 (exportin 7)
- YWHAE (tyrosine 3-monooxygenase/tryptophan 5-monooxygenase activation protein epsilon)
